Organism: Homo sapiens
Source: Harmonizome dataset CTD Gene-Disease Associations
Set type: disease
Association: gene-disease associations by manual literature curation
Measurement: association by literature curation

Genes (306):
ASPG, KNG1, LTB4R, SERPINB6, NLRP3, TNF, IL1B, IL6, CXCL8, CASP3, IL4, BCL2, BAX, CAT, RELA, HMOX1, PTGS2, CCL2, VEGFA, ABCB1, MAPK1, IL10, IFNG, NFKBIA, CDKN1A,
MAPK3, FOS, CYP2C9, MPO, ICAM1, NOS2, FAS, TP53, CYP3A4, BCL2L1, MMP9, JUN, CYP1A1, ABCC1, CYP1A2, SLC22A2, AGT, CTNNB1, CASP8, GSTP1, NFKB1, CXCL1, ABCC3, EGFR, CCND1,
GADD45A, SOD2, SLC22A7, NR3C1, VCAM1, DDIT3, MYC, EGF, CCL3, CASP9, TGFB1, IL2, UGT1A8, CFLAR, UGT1A1, COL1A1, ABCC2, BAK1, PPARA, SLC22A6, AKT1, ALB, HIF1A, IL1A, FGF2,
EDN1, TNFRSF10B, SELL, REN, SLC22A1, POMC, RB1, CDK4, TNFSF10, SLC22A8, TNFRSF1A, PTGS1, TIMP1, EGR1, STAT3, CYP2D6, CDKN1B, UGT1A10, CCL5, PARP1, MMP2, UGT1A9, COL3A1, GSK3B, SERPINE1,
CALCA, SPP1, CYP2E1, IKBKB, MMP1, CYP1B1, CDK2, MAPK14, CLU, FASLG, CCNB1, CHRNA4, XIAP, NQO1, PPARG, ALDH1A1, CASP1, UGT2B7, CHUK, PCNA, HSPA1A, GCLC, NFE2L2, IL12B, PLAT,
IL5, ABCB11, CSF2, TLR4, UGT1A6, GPT, CPT1A, MCL1, NOS3, NR1I2, CYCS, CASP6, DUSP1, MDM2, IL13, ABCC4, ARNT, MAPK8, TAC1, CCNG1, CXCL10, ACTA2, SLC22A9, GSTT1, NPY,
NGF, CD36, HSPA5, F3, LTA, H2AX, E2F1, IGFBP1, VIM, CHRNB2, INS, CEBPB, G6PC1, NFKBIB, UCP2, JUND, PPARD, AHR, AIFM1, UGT1A7, ABCG2, PRKCE, CDH1, F2, APAF1,
NOS1, BIRC5, MAP2K2, ABCA1, ASNS, HSF1, GSTA2, SRC, GCLM, CRP, MAP2K1, BRCA1, FN1, NAT1, HRH1, NUPR1, BAD, CYP2C19, INSR, IL12A, XDH, HGF, GPX1, LBP, TYMP,
COL18A1, CYP2C8, CD44, ADIPOQ, TIMP2, MMP3, GAST, CYP19A1, CTSD, SELP, PECAM1, FASN, PRKCD, HSPB1, PDPK1, PDGFB, BNIP3, LHB, ABCC5, CCNE1, HAVCR1, SOD1, BID, HSD11B2, RAF1,
BBC3, PTK2, RAC1, CYBB, MTOR, BIRC3, TGFA, CX3CL1, TRAF2, HSD17B4, BIRC2, BCL2L11, CYP3A5, FADD, ATF3, UNG, SLC22A5, TRIM28, UGT1A3, CCN2, CHEK2, GSTM1, BDNF, STAT6, GDF15,
SLC1A2, IL2RA, SELE, APP, CNR1, STAT1, CDK1, NOX4, FGA, ERBB2, HPGD, DPYD, LCN2, CHRNA3, CCL11, COX6A1, PPARGC1A, HMGB1, C3, LEP, ODC1, PGD, CXCL2, CTSL, OAT,
FDFT1, DHFR, LPL, SLC3A2, POR, SPARC, S100A9, NFKB2, PLAU, TFAP2A, SYK, TYMS, MAPK9, ATP2A2, CCNA2, MT1A, PRL, MAP3K7, PLA2G2A, MMP7, IGFBP3, MAOB, PRKCB, NR1I3, CHRNA7,
PLCG1, THBS1, FOSL2, ACHE, CYBA, PPP1R1B

Gene list: Anaphylaxis
anomaly in a reaction manifested by localized or generalized reaction that occurs immediately (minutes) after exposure to an antigen to which the person/animal was previously sensitized; it is IgE-mediated, and mast cell activation and degranulation are hallmarks (Mammalian Phenotype Ontology, MP_0002531)
Link: http://ctdbase.org/detail.go?type=disease&acc=MESH:D000707
